# nuclear heterochromatin (GO:0005720)

Organism: Caenorhabditis elegans
Source: WormEnrichr library GO Cellular Component AutoRIF Predicted zscore
Set type: genes predicted for the term from their co-expression with genes already linked to it

Genes (200):
acin-1, adr-1, alg-2, aly-3, amx-1, ani-1, apc-1, apr-1, arrd-1, asd-1, aspm-1, attf-2, atz-1, bath-9, baz-2, bet-2, bltp-2, bmk-1, bra-2, brf-1, bub-3, C01G6.3, C07D10.5, C17E4.20, C35E7.5,
C39B5.2, C47E8.4, capg-1, capg-2, cbp-1, ccep-97, cdc-25.2, cdc-5L, cdh-4, cdk-4, cdl-1, cdt-1, cec-4, cec-5, cec-8, ced-4, ced-9, cfim-2, chd-3, chd-7, chdp-1, cht-1, citk-1, citk-2, coh-1,
crn-1, ctr-9, cya-1, cyb-1, cyk-4, dcr-1, die-1, div-1, dpff-1, dpy-26, dpy-28, dsh-2, E02D9.1, edc-4, EEED8.15, efl-1, emb-5, epg-2, ergo-1, evl-14, F12F6.1, F16B12.6, F28H6.4, F33E2.5, F33H2.3,
F36D3.1, F44F1.6, F53H1.4, F54D5.5, fbxc-51, flh-1, gei-4, gei-6, gfi-3, gfl-1, ham-3, hasp-1, hcf-1, hcp-6, hel-1, him-1, hlh-2, hrpa-1, hrpf-2, hrpr-1, htz-1, icp-1, inx-2, inx-3, isw-1,
jhdm-1, jmjd-2, K09E9.3, K12H6.6, kle-2, knl-1, let-418, lin-15B, lin-35, lin-53, lin-65, lsd-1, M02D8.3, mcd-1, mcm-10, mcm-3, mcm-4, mcm-7, mep-1, mes-4, mig-14, mis-12, ndc-80, npp-10, npp-21,
npp-8, nrd-1, nrde-3, panl-3, pbrm-1, pcmd-1, pcn-1, penr-1, phf-10, phf-15, pig-1, pola-1, pole-1, pqe-1, pqn-65, pri-1, prp-8, rad-54.L2, rbr-2, rgr-1, rha-1, rif-1.1, rnp-6, rsp-2, rsp-6,
rtfo-1, scc-1, scc-3, sdc-1, set-1, set-10, set-2, sex-1, sftb-1, skp-1, smc-3, smc-4, smrd-1, snfc-5, spdl-1, spt-5, swan-1, swsn-1, swsn-2.2, swsn-4, swsn-6, swsn-7, swsn-9, syf-3, sys-1,
T05H10.4, T26C12.3, taf-3, tam-1, tba-1, teg-4, tim-1, top-1, top-2, trr-1, ubc-3, ubr-5, ulp-2, unc-37, ung-1, wdr-5.1, xnp-1, xpo-1, Y82E9BR.1, Y82E9BR.17, zen-4, ZK1053.4, ZK154.5, ztf-11, ztf-29
